Organism: Rattus norvegicus
Source: miEAA, miRWalk GO mature

microRNAs (12):
- rno-miR-1-3p
- rno-miR-100-5p
- rno-miR-124-3p
- rno-miR-133a-3p
- rno-miR-133b-3p
- rno-miR-21-5p
- rno-miR-223-3p
- rno-miR-29b-3p
- rno-miR-30a-3p
- rno-miR-383-5p
- rno-miR-99a-5p
- rno-miR-99b-5p

microRNA set: GO0009897 external side of plasma membrane
